# squalene monooxygenase activity

Organism: Danio rerio
Source: Gene Ontology annotations
Aspect: molecular function
Evidence codes: IEA electronic annotation

Catalysis of the reaction: H+ + NADPH + O2 + squalene = (S)-2,3-epoxysqualene + H2O + NADP+.

Genes annotated directly (1):
- sqleb (squalene epoxidase b): enables, IEA

Identifier: GO:0004506
Synonyms: squalene,NADPH:oxygen oxidoreductase (2,3-epoxidizing) activity
Parent terms: is a oxidoreductase activity, acting on paired donors, with incorporation or reduction of molecular oxygen, reduced flavin or flavoprotein as one donor, and incorporation of one atom of oxygen
